# abolished protein phosphorylation during cellular response to DNA damage

Organism: Schizosaccharomyces pombe
Source: PomBase single-locus phenotype annotations

A cellular process phenotype observed in the vegetative growth phase of the life cycle in which the phosphorylation of one or more specific proteins, or of specific protein sites, does not occur during a cellular response to a DNA damage stimulus.

Genes whose perturbation gives this phenotype (8):
- gcn2 (eIF2 alpha kinase Gcn2): gcn2-F1066A,R1067L (amino_acid_mutation, Not assayed or wild type, Western blot assay) PMID:28771613; gcn2delta (deletion, Enzyme assay data) PMID:28771613
- cds1 (replication checkpoint kinase cds1): cds1-R64A,N107A (amino_acid_mutation, Not assayed or wild type, Western blot assay) PMID:19357077
- set9 (histone lysine H4-K20 methyltransferase Set9): set9delta (deletion, Western blot assay) PMID:15550243
- rad4 (BRCT domain protein Rad4): rad4-C13Y (amino_acid_mutation, Not assayed or wild type, cell growth assay) PMID:24663817; rad4-K56R (amino_acid_mutation, Not assayed or wild type, Western blot assay) PMID:24663817
- cdc10 (DNA-binding transcription factor, MBF transcription factor complex subunit Cdc10): cdc10-S720A,S732A (amino_acid_mutation, Not assayed or wild type, Western blot assay) PMID:24006488
- gcn1 (translation initiation regulator Gcn1): gcn1delta (deletion, Western blot assay) PMID:28771613
- crb2 (DNA repair protein): crb2delta (deletion, Electrophoretic mobility shift assay data) PMID:20679485
- rad3 (ATR checkpoint kinase Rad3): rad3delta (deletion, Western blot assay) PMID:26746798

Identifier: FYPO:0002898
Synonyms: abolished protein phosphorylation during cellular response to DNA damage during vegetative growth; protein phosphorylation abolished during cellular response to DNA damage
Parent terms: is a abolished protein phosphorylation during vegetative growth
